# Toll signaling pathway

Organism: Danio rerio
Source: Gene Ontology annotations
Aspect: biological process
Evidence codes: IBA biological aspect of ancestor

The series of molecular signals initiated by an extracellular ligand binding to the receptor Toll on the surface of a target cell, and ending with the regulation of a downstream cellular process, e.g. transcription.

Genes annotated directly (3):
- irak1 (interleukin 1 receptor associated kinase 1): involved in, IBA
- irak3 (interleukin 1 receptor associated kinase 3): involved in, IBA
- myd88 (MYD88 innate immune signal transduction adaptor): involved in, IBA

Identifier: GO:0008063
Synonyms: Tl signaling pathway; Tl signalling pathway; Toll signalling pathway
Parent terms: is a cell surface receptor signaling pathway
